Organism: Homo sapiens
Source: Probes & Drugs

Targets (5):
- KMT2A (lysine methyltransferase 2A): biochemical pActivity 4.6
- RORC (RAR related orphan receptor C): biochemical pActivity 5.1
- ALDH1A1 (aldehyde dehydrogenase 1 family member A1): biochemical pActivity 4.4
- AMPC: biochemical pActivity 5.9
- MEN1 (menin 1): biochemical pActivity 4.6

Compound: WAY-113436
